# proline transmembrane transport

Organism: Drosophila melanogaster
Source: Gene Ontology annotations
Aspect: biological process
Evidence codes: IEA electronic annotation

The directed movement of proline, pyrrolidine-2-carboxylic acid, across a membrane by means of some agent such as a transporter or pore.

Genes annotated directly (1):
- Ntl (Neurotransmitter transporter-like): involved in, IEA

Identifier: GO:0035524
Synonyms: proline membrane transport
Parent terms: is a amino acid transmembrane transport; is a nitrogen compound transport; is a carboxylic acid transmembrane transport
